Gene set: CINOLAZEPAM
Species: Homo sapiens
Database: Harmonizome dataset DGIdb Drug Targets 2026
Description: A 1,4-benzodiazepinone compound having a 2-cyanoethyl substituent at the 1-position, a hydroxy substituent at the 3-position, a 2-fluorophenyl group at the 5-position and a chloro substituent at the 7-position, it has general properties similar to those of diazepam and has been used for the short-term management of sleep disorders. (Chemical Entities of Biological Interest Ontology, CHEBI_59514)
Link: https://dgidb.org/results?searchType=drug&searchTerms=CINOLAZEPAM
Set type: drug
Association: protein-drug associations by data aggregation and curation
Measurement: association by data aggregation

Genes (17):
GABRR2, GABRR3, GABRR1, TSPO, GABRG1, GABRE, GABRD, GABRB3, GABRB1, GABRG2, GABRP, GABRB2, GABRG3, GABRA3, GABRA5, GABRA2, GABRA1
